TG(18:1(9Z)/18:1(11Z)/20:5(5Z,8Z,11Z,14Z,17Z))
Homo sapiens, Harmonizome dataset HMDB Metabolites of Enzymes

Link: http://www.hmdb.ca/metabolites/HMDB49897
Set type: metabolite
Association: protein-metabolite associations by manual literature curation
Measurement: association by literature curation

Genes (34):
- APOA1 (apolipoprotein A1)
- APOA4 (apolipoprotein A4)
- APOA5 (apolipoprotein A5)
- APOB (apolipoprotein B)
- APOC3 (apolipoprotein C3)
- APOE (apolipoprotein E)
- CD36 (CD36 molecule (CD36 blood group))
- CEL (carboxyl ester lipase)
- CES1 (carboxylesterase 1)
- CETP (cholesteryl ester transfer protein)
- CPT1A (carnitine palmitoyltransferase 1A)
- CPT1B (carnitine palmitoyltransferase 1B)
- CPT2 (carnitine palmitoyltransferase 2)
- DGAT1 (diacylglycerol O-acyltransferase 1)
- DGAT2 (diacylglycerol O-acyltransferase 2)
- LIPA (lipase A, lysosomal acid type)
- LIPC (lipase C, hepatic type)
- LIPE (lipase E, hormone sensitive type)
- LIPF (lipase F, gastric type)
- LIPG (lipase G, endothelial type)
- LPL (lipoprotein lipase)
- MGLL (monoglyceride lipase)
- MOGAT1 (monoacylglycerol O-acyltransferase 1)
- MOGAT2 (monoacylglycerol O-acyltransferase 2)
- MOGAT3 (monoacylglycerol O-acyltransferase 3)
- MTTP (microsomal triglyceride transfer protein)
- P4HB (prolyl 4-hydroxylase subunit beta)
- PLB1 (phospholipase B1)
- PNLIP (pancreatic lipase)
- PNLIPRP1 (pancreatic lipase related protein 1)
- PNLIPRP2 (pancreatic lipase related protein 2 (gene/pseudogene))
- PNPLA3 (patatin like domain 3, 1-acylglycerol-3-phosphate O-acyltransferase)
- PNPLA4 (patatin like domain 4, phospholipase and triacylglycerol lipase)
- SLC27A1 (solute carrier family 27 member 1)
